# DUXA (double homeobox A)

Organism: Homo sapiens
Source: ChEA3 tissue library, skin
Content: genes co-expressed with the factor in samples of this tissue

Co-expressed genes (300):
RP11-386I23.1, CIROZ, PRR19, CLNK, RP11-77H9.1, FCAR, POU5F1B, PLEKHD1, RP11-44F14.1, BEND2, ZG16, HAMP, TRIM58, CD300LG, ABCC13, TERB1, NLRP12, SLC36A2, ART4, CCDC150, NPFFR1, TTC16, MRPS17P1, PSPN, TRIM73,
BCL2L15, FRRS1L, SLC26A8, CDC20B, CDH7, TCF23, ZNF556, ZNF382, MRO, SAG, ADAM29, ZIK1P1, KCNK3, MOBP, ZNF726, AC073065.3, AC110926.4, CTRC, YWHAQP5, RP5-1000K24.2, RIMS2, PDE4C, GEMIN6, XPNPEP3, PRR27,
AP006285.1, AP006285.2, CMB9-22P13.1, CA5A, CTD-2026D20.3, DUSP19, ADH4, CRX, LILRA2, PTGES3L, KIR3DX1, OR51E2, CIBAR1P2, OLA1P2, ZNF665, MORN3, CCDC198, LRRD1, MYT1L, CEACAM22P, FFAR4, ARL11, NUGGC, ZNF713, FAM74A4,
RGR, ZNF774, NAP1L6P, MTND4P30, UNC13C, FAM9C, TCAM1P, TLR10, PTCHD1, AGXT, FCRL2, MEFV, ZNF835, CTCFL, RP1-274L7.4, CYP1A2, PDCD6IPP2, RP11-586D19.1, FAM221A, C5AR2, DGKB, SPATA6L, RP11-58E21.1, RP1-217P22.2, CTD-3105H18.18,
RP11-1016B18.1, TSLIG3C, AC016712.1, CTB-134H23.3, ZNF829, KIF6, TMEM213, ATP6V0D2, CFAP92, TMC2, RP11-15G8.1, GP2, WBP2NL, CRPPA, LRRC74B, CYP3A43, CHRNA7, ZIM3, LILRA6, ACBD7, MTFMT, SLC52A1, TMPRSS12, SV2C, KARS1P1,
AS3MT, USHBP1, ADGRD2, SMIM31, TMEM78, NPHP1, FBXO24, VWC2, VENTXP4, KLF2P4, LDHAL6CP, HTR7P1, KCNA7, RP11-307A17.2, CHST6, SPIB, MTCO1P25, DIRAS2, TMEM236, DACT3, LPO, ZBTB8B, ANKRD62, ANGPT4, ZNF599,
NMNAT1, ZNF716, RBM22P2, ASB18, RP11-290L7.5, CCDC62, SCIMP, BNIP3P28, GRAMD4P7, ST18, RP11-23E10.4, C2orf92, SULT2A1, BCL2L14, EFCAB3, CTC-281F24.3, RP11-266L9.1, ZNF674, ATP1A4, ZNF785, AICDA, C1orf167, CYP8B1, ZNF554, ABHD1,
CFAP97D1, AC008132.13, ADRA1A, PPP5D1P, TLCD3B, TMEM145, WNT9B, SVOP, RP11-34P1.1, FUT6, ZNF383, RP4-701O16.5, HOGA1, PDE6A, AC141586.5, NCMAP, HCAR1, RP11-362F19.2, KCNE3, CREG2, SYT5, PTGR2, SCN3B, ZBTB8A, FAM227A,
RP11-622A1.1, AGBL4, RP11-809N15.3, PDC, EYS, LUZP2, STRC, AGBL3, CATIP, GALR1, GOLGA6L22, CABP4, KCNV1, LASP1NB, RP11-480I12.9, NPM1P10, SIGLEC11, AP4S1, FAM186A, GDF5-AS1, IQCF3, AC009967.3, DFFB, POLN, HTRA4,
CTD-2521M24.4, OR11A1, TRPM6, LINC03042, RP11-213G2.5, SLC28A2, ABCC6, STMND1, CATSPERG, RP11-566K19.12, LGSN, RP11-169L17.3, IAPP, CATSPERB, ABHD18, EXD1, TMPRSS11BNL, RSPH10B2, NME7, UNGP1, TRAPPC2, PCDH11Y, DRAXIN, TLL2, SLC19A4P,
AC009313.2, AL354828.1, AC007040.11, IYD, RP11-153I24.5, ANKRD16, ETFBKMT, CHRNB4, IZUMO2, NR1I3, PKD1L2, HMGB1P39, PMCHL1, AC105339.1, LY9, NKAP, ZNG1F, WDR31, TLCD2, ZNF793, USP8, RP11-270M14.1, RP11-364B6.2, TMEM105, OTUD6A,
STARD8, MOGAT3, RP11-52B19.10, ANKRD30B, CRTAM, RP13-130D24.1, LINC02898, ZNF12, F2RL3, NOS2P3, KLRK1, FBXL18, TECRL, CCDC27, KCNG4, KLRG1, TMEM266, DAND5, SPMIP5, RP11-265B8.5, MDS2, CYP17A1, RP11-624J6.2, IL12RB1, ASB4
